Gene set: cellular component maintenance
Species: Homo sapiens
Database: Harmonizome dataset GO Biological Process Annotations
Description: The organization process that preserves a cellular component in a stable functional or structural state. (Gene Ontology, GO_0043954)
Link: http://amigo.geneontology.org/amigo/term/GO:0043954
Set type: biological process
Association: gene-biological process associations from curated gene annotations
Measurement: association by literature curation

Genes (23):
ABL2, CAMSAP3, CSF1R, CTTN, ITGA3, ITPKA, KIFC3, MPZ, MTHFR, MTMR2, MTSS1, MYADM, MYOCD, NLGN2, PARD6A, PICK1, PKP2, PLEKHA7, RAB3A, SHROOM2, SUPV3L1, TANC1, WDHD1
